denatured protein binding (GO:0031249)
Homo sapiens, miEAA, GO Annotations indirect mature

microRNAs (11):
hsa-miR-4682 hsa-miR-6735-3p hsa-miR-4424 hsa-miR-34a-5p hsa-miR-335-5p hsa-miR-223-5p hsa-miR-15a-5p hsa-miR-16-5p hsa-miR-496 hsa-miR-146a-5p hsa-miR-595
